GO term: leptomycin B binding
Species: Sus scrofa
Database: Gene Ontology annotations
Description: Binding to leptomycin B.
Identifier: GO:1901707
Parent terms: is a fatty acid binding; is a heterocyclic compound binding
Aspect: molecular function
Evidence codes: IEA electronic annotation

Genes annotated directly (1):
- ID3 (inhibitor of DNA binding 3): enables, IEA
